# DG(20:0/0:0/20:4n6)

Organism: Homo sapiens
Source: Harmonizome dataset HMDB Metabolites of Enzymes
Set type: metabolite
Association: protein-metabolite associations by manual literature curation
Measurement: association by literature curation

Genes (108):
AGK, AKAP13, ARAF, ARHGAP29, ARHGAP45, ARHGEF2, ARHGEF28, AWAT1, AWAT2, BRAF, CDC42BPA, CDC42BPB, CDC42BPG, CDIPT, CDS1, CDS2, CEL, CHPT1, CIT, DAGLA, DAGLB, DEF8, DGAT1, DGAT2, DGAT2L6,
DGKA, DGKB, DGKD, DGKE, DGKG, DGKH, DGKI, DGKK, DGKQ, GAL3ST1, GMIP, KSR1, KSR2, LIPC, LIPE, LIPF, LIPG, LPL, MOGAT1, MOGAT2, MOGAT3, MYO9B, PCYT1A, PGS1, PITPNM1,
PLCB1, PLCB2, PLCB3, PLCB4, PLCD1, PLCD3, PLCD4, PLCE1, PLCG1, PLCG2, PLCH1, PLCH2, PLCZ1, PLEKHM1, PLEKHM3, PLPP1, PLPP2, PLPP3, PNLIP, PNLIPRP1, PNLIPRP2, PNLIPRP3, PNPLA2, PNPLA3, PNPLA4,
PRKCA, PRKCB, PRKCD, PRKCE, PRKCG, PRKCH, PRKCI, PRKCQ, PRKCZ, PRKD1, PRKD2, PRKD3, RAF1, RAPGEF2, RASGRP1, RASGRP2, RASGRP4, RASSF1, ROCK1, ROCK2, SGMS1, SGMS2, SLC27A1, STAC3, TNS2,
TRPC3, TRPC6, TRPC7, UNC13A, UNC13B, UNC13C, VAV2, VAV3

Link: http://www.hmdb.ca/metabolites/HMDB56077
